Organism: Xenopus laevis
Source: Alliance of Genome Resources disease annotations
Further genes annotated only to more specific terms: 2395
Evidence codes: IEA electronic annotation

Associated genes (2):
- esr1.L (estrogen receptor 1 L homeolog): implicated via orthology, IEA based on ESR1 (Hsa)
- esr1.S (estrogen receptor 1 S homeolog): implicated via orthology, IEA based on ESR1 (Hsa)

Disease: endocrine system disease
A disease of anatomical entity that is located in endocrine glands which secretes a type of hormone directly into the bloodstream to regulate the body.
Identifier: DOID:28
Synonyms: diseases of endocrine system; DISORDER OF ENDOCRINE SYSTEM; endocrine disease; endocrine diseases; endocrine system diseases
Parent terms: is a disease of anatomical entity
Child terms with annotated genes: autoimmune disease of endocrine system (225); endocrine-cerebro-osteodysplasia syndrome (1); proprotein convertase 1/3 deficiency (2); alopecia, neurologic defects, and endocrinopathy syndrome (1); parathyroid gland disease (30); gonadal disease (607); pancreas disease (664); liver disease (978); thyroid gland disease (188); pituitary gland disease (83); thymus gland disease (2); Dwarfism (146); Endocrine Gland Neoplasms (1153); Endocrine Bone Diseases (49); diabetes mellitus (668); adrenal gland disease (71)
